Organism: Mus musculus
Source: CellMarker 2.0
Tissue: Undefined
Condition: normal

Marker genes (7):
- Cd34 (CD34 antigen): company (PMID )
- Fcgr1 (Fc receptor, IgG, high affinity I): reported as CD64; company (PMID )
- Fcgr2b (Fc receptor, IgG, low affinity IIb): reported as CD32; company (PMID )
- Fcgr3 (Fc receptor, IgG, low affinity III): reported as CD16; company (PMID )
- Il7r (interleukin 7 receptor): reported as CD127; company (PMID )
- Kit (Kit proto-oncogene receptor tyrosine kinase): reported as CD117; company (PMID )
- Ly6a (lymphocyte antigen 6 family member A): reported as Sca-1; company (PMID )

Cell type: Megakaryocyte-erythroid progenitor, Undefined
Cell Ontology: CL:0000050
